Organism: Macaca mulatta
Source: Gene Ontology annotations
Aspect: molecular function
Evidence codes: IBA biological aspect of ancestor; IEA electronic annotation

Genes annotated directly (3):
- PRMT8 (protein arginine methyltransferase 8): enables, IEA; IBA
- PRMT1 (protein arginine methyltransferase 1): enables, IEA; IBA
- A0A1D5RB22: enables, IBA

Genes annotated directly: enables, IEA (5):
CARM1, METTL23, PRMT2, PRMT3, PRMT6

GO term: protein-arginine omega-N asymmetric methyltransferase activity
Catalysis of the addition of a second methyl group to methylated peptidyl-arginine. Methylation is on the same terminal nitrogen (omega nitrogen) residue that was previously methylated, resulting in asymmetrical peptidyl-N(omega),N(omega)-dimethylated arginine residues.
Identifier: GO:0035242
Synonyms: protein arginine omega-N asymmetric methylase activity; protein arginine omega-N asymmetric methyltransferase activity
Parent terms: is a protein-arginine N-methyltransferase activity
